Organism: Rattus norvegicus
Source: Gene Ontology annotations
Aspect: cellular component
Evidence codes: IEA electronic annotation; ISO sequence orthology

Genes annotated directly (3):
- Rfc4 (replication factor C subunit 4): part of, IEA; ISO
- Atad5 (ATPase family, AAA domain containing 5): part of, ISO
- Rfc1 (replication factor C subunit 1): part of, IEA; ISO

GO term: Elg1 RFC-like complex
A pentameric replication factor C (RLC) complex, which unloads the DNA polymerase processivity factor proliferating cell nuclear antigen (PCNA) from chromatin and has roles in telomere length regulation and other aspects of genome stability. In Saccharomyces the subunits are known as Elg1p, Rfc2p, Rfc3p, Rfc4p, and Rfc5p.
Identifier: GO:0031391
Synonyms: Elg1-RFC; Elg1-RLC; RFC (Elg1)
Parent terms: is a catalytic complex; part of chromosome
